# CA3 pyramidal cell dendrite

Organism: Canis lupus familiaris
Source: Gene Ontology annotations
Aspect: cellular component
Evidence codes: IEA electronic annotation

A dendrite of a hippocampal CA3 pyramidal cell.

Genes annotated directly (2):
- MAP2 (microtubule associated protein 2): located in, IEA
- TNN (tenascin N): located in, IEA

Identifier: GO:0097442
Parent terms: is a dendrite
